# birth

Organism: Homo sapiens
Source: Harmonizome dataset GeneRIF Biological Term Annotations
Set type: biological term
Association: gene-biological term associations from literature-supported statements describing functions of genes
Measurement: association by literature curation

Genes (313):
ABCC8, ACADM, ACE, ACP1, ADCY5, ADH1B, ADIPOQ, ADM, AFP, AGER, AGT, AHR, AK1, AKAP10, AKT1, ALPP, ANGPT1, ANGPT2, APCS, APOC3, APOE, AQP4, AQP9, AR, ARID5B,
ARSA, ASPM, ATP6AP2, ATXN1, ATXN2, ATXN3, AVP, B2M, BMP4, BMPR1A, CALB2, CALCA, CCL16, CCL2, CCL22, CCM2, CCNL1, CD93, CDKAL1, CDKN1C, CFB, CFTR, CGB3, CHRNA3, CHRNA5,
CHRNB4, CHST3, CNR1, CNR2, COMT, CPT1A, CR1, CRH, CRHBP, CRHR1, CRHR2, CRP, CRYGS, CSF2, CSF3, CXCL10, CXCL11, CXCL12, CXCL5, CXCL8, CXCL9, CYP1A1, CYP1A2, CYP2A6, CYP2E1,
CYP3A4, DDAH1, DEFB103B, DISC1, DMBT1, DNAAF4, DNMT3B, DOK7, DRD2, DRD4, EDN1, EGF, ENG, ENPP1, ENPP2, EPHX1, EPO, ERBB4, ERRFI1, F2, F5, FADS1, FCGR2B, FCN3, FERMT1,
FGFR1, FGFR2, FH, FKTN, FLG, FLT1, FMO1, FMO3, FN1, FSHR, FTO, G6PD, GAD2, GAL, GALT, GCG, GCK, GDF15, GHR, GHRL, GHSR, GIP, GJB2, GNAS, GNB3,
GRB10, GRIN3A, GSTM1, GSTT1, H19, HAS1, HAS2, HBA1, HBA2, HBB, HES1, HFE, HHEX, HLA-DQB1, HLA-DRB1, HLA-G, HLX, HMGB1, HSD11B2, HSP90B1, HSPA1A, HTR3A, HTT, IDE, IDS,
IFNG, IGF1, IGF2, IGF2R, IGFBP1, IGFBP2, IGFBP3, IL10, IL10RA, IL13, IL16, IL18, IL1A, IL1B, IL1RN, IL2, IL4, IL5, IL6, IL6R, IL6ST, INHA, INHBA, INS, IRAK1,
IRS1, KCNJ11, KCNJ3, KCNN3, KCNQ1OT1, KCNQ2, KIT, LCN2, LEKR1, LEP, LEPR, LGALS13, LGALS3, LIN28B, LIPC, LNPEP, LRP1, LTA, MASP1, MBL2, MC1R, MC4R, MECP2, MEST, MICA,
MIF, MIR199A1, MIR199A2, MIR214, MITF, MMP2, MMP9, MPL, MS4A1, MSRB3, MTHFR, MTOR, MTR, MYO1B, NAMPT, NAT1, NFIX, NGF, NOS3, NOTCH1, NPPA, NPPB, NPY, NQO1, NR0B2,
NR1H2, NR1H3, NR3C1, NR3C2, NRP1, NRP2, NTF3, NTRK2, OGG1, OTX2, OXTR, PAH, PAPPA, PAX3, PCDH1, PF4, PGR, PHLDA2, PHOX2B, PIK3CG, PLA2G4C, PLAGL1, PLAT, PLOD2, POLG,
PON1, PPARD, PPARG, PPARGC1A, PREPL, PTGER3, PTGS2, RAPGEF2, RBP4, RELA, RETN, RFC1, RHD, RLN1, RLN2, RPS6KB1, RYR3, S100B, SALL4, SCGB1A1, SCN2A, SDC1, SELP, SERPINE1, SFTPD,
SIGLEC6, SIRT1, SLC18A2, SLC23A1, SLC23A2, SLC2A1, SLC6A4, SOST, SSTR2, SSTR5, STAT6, SYP, TBX21, TCF7L2, TGFB1, TGFBR1, TGFBR2, THPO, TIMP1, TLR2, TLR4, TLR5, TLR9, TNF, TNFRSF1A,
TNFRSF1B, TNFSF10, TOR1A, TPH2, TPK1, TSHR, TTR, UCN, VDR, VEGFA, XRCC1, XRCC3, ZHX2
